Organism: Homo sapiens
Source: Rat Genome Database disease ontology annotations
Evidence codes: EXP inferred from experiment; IAGP association of genotype and phenotype; ISO sequence orthology; ISS sequence or structural similarity

Genes annotated directly (15):
- ARHGAP35 (Rho GTPase activating protein 35): IAGP from ClinVar PMID:25741868
- BCOR (BCL6 corepressor): IAGP from ClinVar
- BMP4 (bone morphogenetic protein 4): IAGP from ClinVar PMID:25741868
- CAPRIN2 (caprin family member 2): ISS from MouseDO
- COL4A1 (collagen type IV alpha 1 chain): IAGP from ClinVar PMID:17078022
- CYP1B1 (cytochrome P450 family 1 subfamily B member 1): IAGP from ClinVar; IAGP from ClinVar PMID:10655546; IAGP from ClinVar PMID:11527932; 11 more
- DAB1 (DAB adaptor protein 1): IAGP from ClinVar PMID:26893459
- EPHB2 (EPH receptor B2): IAGP from ClinVar PMID:26893459
- FAT1 (FAT atypical cadherin 1): IAGP from ClinVar PMID:26893459
- FAT4 (FAT atypical cadherin 4): IAGP from ClinVar PMID:26893459
- PAX6 (paired box 6): EXP from CTD; IAGP from ClinVar PMID:10234503; IAGP from ClinVar PMID:10887930; 13 more
- PITRM1 (pitrilysin metallopeptidase 1): IAGP from ClinVar PMID:25741868
- PITX2 (paired like homeodomain 2): IAGP from ClinVar; IAGP from ClinVar PMID:15378534; IAGP from ClinVar PMID:25741868; 1 more
- PRPF8 (pre-mRNA processing factor 8): IAGP from ClinVar PMID:26893459
- RARG (retinoic acid receptor gamma): IAGP from ClinVar PMID:26893459

Further genes annotated to more specific terms (1):
- B3GLCT (beta 3-glucosyltransferase)

Disease: Peters anomaly
A corneal disease characterized by a central corneal leukoma and absence of the posterior corneal stroma and Descemet membrane that has material basis in mutation in the PAX6 gene on chromosome 11p13, the PITX2 gene on chromosome 4q25, the CYP1B1 gene on chromosome 2p22.2, or the FOXC1 gene on chromosome 6p25.3.
Identifier: DOID:0060673
Parent terms: is a anterior segment dysgenesis 5; is a Corneal Opacity
Child terms with annotated genes: Peters plus syndrome (1)
